Smith-McCort dysplasia 1
Xenopus tropicalis, Alliance of Genome Resources disease annotations

A Smith-McCort dysplasia that is characterized by short limbs and a short trunk with a barrel-shaped chest and has material basis in homozygous or compound heterozygous mutation in the DYM gene (607461) on chromosome 18q21.

Identifier: DOID:0081270
Synonyms: SMC1
Parent terms: is a Smith-McCort dysplasia
Evidence codes: IEA electronic annotation

Associated genes (1):
- dym (dymeclin): implicated via orthology, IEA based on DYM (Hsa)
